# nephron tubule epithelial cell differentiation

Organism: Mus musculus
Source: Gene Ontology annotations
Aspect: biological process
Evidence codes: IMP mutant phenotype

The process in which relatively unspecialized cells acquire specialized structural and/or functional features that characterize the cells of the nephron tubule as it progresses from its formation to the mature state.

Genes annotated directly (2):
- Mef2c (myocyte enhancer factor 2C): involved in, IMP PMID:20181743
- Mtss1 (MTSS I-BAR domain containing 1): involved in, IMP PMID:20181743

Identifier: GO:0072160
Parent terms: is a epithelial cell differentiation involved in kidney development; part of nephron tubule development
